# Luft Disease

Organism: Homo sapiens
Source: DisGeNET, curated associations
Class: Disease or Syndrome

Associated genes (9):
- IL1A (interleukin 1 alpha): score 0.30; CTD; 1 papers
- IL1B (interleukin 1 beta): score 0.30; CTD; 1 papers
- IL6 (interleukin 6): score 0.30; CTD; 1 papers
- MT-TW (mitochondrially encoded tRNA tryptophan): score 0.30; CTD; 0 papers
- TNF (tumor necrosis factor): score 0.30; CTD; 1 papers
- VDAC1 (voltage dependent anion channel 1): score 0.30; CTD; 1 papers
- RRM2B (ribonucleotide reductase regulatory TP53 inducible subunit M2B): score 0.30; CTD; 2 papers
- CAMKMT (calmodulin-lysine N-methyltransferase): score 0.30; CTD; 1 papers
- FDX2 (ferredoxin 2): score 0.30; CTD; 0 papers

UMLS: C0949496
